myocarditis pathway
Homo sapiens, Rat Genome Database Pathway Ontology annotations

Myocarditis is a condition associated with inflammation of the heart muscle that can have both infectious and non-infectious etiologies, with the former being the primary cause. Viral proteins, once inside the host cells, interfere with the function of host gene and they can either avoid or appropriate host pathways.

Identifier: PW:0001037
Synonyms: myocardial inflammation pathway
Parent terms: is a cardiomyopathy pathway
Evidence codes: IEA electronic annotation

Genes annotated directly: IEA from KEGG (70):
RAC2, MYH8, CAV1, HLA-DRB1, HLA-DQB1, SGCA, MYH7, DAG1, HLA-DPB1, ITGAL, CASP8, HLA-DPA1, CD55, CASP9, MYH7B, HLA-DQA2, EIF4G2, ICAM1, HLA-C, RAC1, HLA-DRA, MYH6, HLA-F, HLA-E, HLA-DMA,
MYH13, HLA-B, HLA-DRB4, MYH11, RAC3, CCND1, MYH9, HLA-DOB, CD80, PRF1, EIF4G1, MYH1, CYCS, ABL2, HLA-A, HLA-DRB3, MYH2, HLA-DQA1, CD86, SGCD, ABL1, CD40, HLA-DRB5, MYH10, ITGB2,
CD28, HLA-DMB, FYN, EIF4G3, LAMA2, HLA-DOA, DMD, CASP3, CD40LG, MYH14, HLA-G, MYH4, ACTB, MYH15, BID, ACTG1, SGCB, SGCG, CXADR, MYH3
